Organism: Macaca mulatta
Source: Gene Ontology annotations
Aspect: biological process
Evidence codes: IEA electronic annotation; ISS sequence or structural similarity

Genes annotated directly (4):
- MRGPRX2 (MAS related GPR family member X2): involved in, ISS
- SCN11A (sodium voltage-gated channel alpha subunit 11): involved in, IEA
- PRKCG (protein kinase C gamma): involved in, IEA
- TMEM45B (transmembrane protein 45B): involved in, IEA

Further genes annotated to more specific terms (7):
- AKT1 (AKT serine/threonine kinase 1)
- LPAR5 (lysophosphatidic acid receptor 5)
- MTOR (mechanistic target of rapamycin kinase)
- SCN10A (sodium voltage-gated channel alpha subunit 10)
- SCN3A (sodium voltage-gated channel alpha subunit 3)
- SLC45A4 (solute carrier family 45 member 4)
- THBS4 (thrombospondin 4)

GO term: response to pain
Any process that results in a change in state or activity of a cell or an organism (in terms of movement, secretion, enzyme production, gene expression, etc.) as a result of a pain stimulus. Pain stimuli cause activation of nociceptors, peripheral receptors for pain, include receptors which are sensitive to painful mechanical stimuli, extreme heat or cold, and chemical stimuli.
Identifier: GO:0048265
Synonyms: physiological response to pain
Parent terms: is a multicellular organismal response to stress
Child terms with annotated genes: behavioral response to pain (8)
